Set: CHiP YY1-21170310
Species: Mus musculus
Database: Enrichr library ESCAPE
Study: PMID:21170310
Set type: gene sets from embryonic stem cell studies: binding targets, perturbation responses, interactions and screen hits
Resource: http://www.maayanlab.net/ESCAPE/

Genes (514):
1600020E01Rik, 1600025M17Rik, 1700008J07Rik, 2810001G20Rik, 41154, 41159, 4632427E13Rik, 4732416N19Rik, 4930513N10Rik, 4930528A17Rik, 4931414P19Rik, A430005L14Rik, Aars1, Aars2, Aco2, Acp2, Acp4, Actr3b, Actr8, Adgrl1, Ahi1, AI314976, AI846148, Aip, Akt1s1,
Alg12, Alg3, Alkbh1, Ap2b1, Arhgap19, Ate1, Atf7ip, Atg14, Atp13a1, Atp5mc1, Atp6v0a1, AU040320, AW209491, Axin2, B3galt6, Bad, Bak1, Bbip1, BC002230, BC052040, Bloc1s5, Bnip1, Bnip5, Bop1, C9orf72,
Calm1, Camkmt, Caml, Capn2, Cbl, Cbx7, Ccar1, Ccdc117, Ccdc124, Ccdc142, Ccdc167, Ccdc174, Ccdc25, Ccr1, Cdc45, Cdk5rap2, Cdkal1, Cenpl, Cenpo, Cep250, Cep350, Cfap418, Chaserr, Chchd2, Chd2,
Chfr, Chtop, Ciapin1, Cipc, Cln3, Clpb, Cnpy4, Cog4, Cops5, Coq9, Cox10, Cpeb4, Cradd, Crat, Creld2, Cryz, Cspp1, Cstad, Cstf2t, Cuedc2, Cwc27, Cxxc1, Cyb561a3, Cyb5d2, Cyp4f41-ps,
Dars2, Daxx, Dcaf6, Dctn4, Ddx47, Dedd, Cr2, Deptor, Dglucy, Dhps, Dhx38, Diaph1, Dmac2, Dnajc11, Dnlz, Dohh, Dpagt1, Dpy19l1, Dr1, Dscc1, Dync2i2, Ech1, Ehd3, Eif2b5, Eif3b,
Eif4a1, Eif4enif1, Emg1, Erh, Etv5, Exd2, Exoc7, Exosc2, Fam162a, Fam174b, Fam204a, Fars2, Farsa, Fastkd2, Fbxl18, Fbxl19, Fbxo36, Fbxo38, Fem1a, Fgfr4, Fig4, Fiz1, Fkbp6, Fnbp4, Fpgs,
Ftsj3, Fuz, Gab1, Gabpb2, Gatb, Gba1, Gga3, Gins2, Git2, Gk5, Gng3, Gng4, Gpatch3, Gpatch4, Gpn1, Gpr137, Gramd1b, Grwd1, Gtf2e1, Gtf3c6, H2-M10.4, Hacd2, Hdlbp, Hemk2, Hexim1,
Hsd17b12, Hsf1, Hspbp1, Ier2, Ighmbp2, Ik, Imp4, Ing4, Ino80b, Ipo8, Itln1, Kat7, Kat8, Katnb1, Kctd10, Kctd16, Kdm3a, Kdm5c, Khdc4, Kmt5c, Knl1, Knstrn, Kptn, Krt86, Lars2,
Lemd2, Lrrc41, Lyrm7, Maml2, Map1lc3b, Map2k5, Mcm5, Mcmbp, Mdga1, Mdh1b, Med1, Med24, Med25, Metap1d, Mettl16, Mettl22, Mettl3, Mff, Mfsd11, Miga1, Mir3085, Mir582, Mir707, Mkks, Mkrn1,
Mok, Morf4l1, Mospd3, Mpc2, Mrpl11, Mrpl18, Mrpl19, Mrpl21, Mrpl35, Mrpl36, Mrpl37, Mrpl42, Mrpl46, Mrpl47, Mrps12, Mrps14, Mrps15, Mrps18a, Mrps18b, Mrps27, Mrps7, Mtf2, Mtfp1, Mtx1, Mtx3,
Mvb12b, Myd88, Mynn, N4bp1, N4bp2l2, Naa60, Naca, Nagpa, Narf, Nars1, Nat10, Ncdn, Ndc80, Ndrg3, Ndufa2, Ndufa3, Ndufa6, Ndufa9, Ndufaf8, Ndufb5, Ndufb8, Ndufs2, Ndufs7, Nelfa, Nfe2l1,
Nfic, Nfkbib, Nfya, Ngdn, Nmt1, Npm1, Nr1d1, Nr3c1, Nrbp1, Nsun7, Nudcd3, Nup35, Oasl1, Odad3, Or8s10, Osbpl11, Oxa1l, Oxsr1, P4ha2, Pagr1a, Pcdhgc5, Pced1a, Pcif1, Pdss2, Peg3,
Pex7, Pfdn6, Phb2, Pick1, Pik3c3, Pisd-ps3, Plod3, Pnisr, Pnpla6, Poglut1, Rpa2, Ppp1r12b, Ppp1r21, Ppp1r8, Ppp2r3c, Prepl, Prkcsh, Prl4a1, Prorp, Prpf38b, Prpsap1, Prr14, Psmb5, Psmc5, Psmd7,
Ptbp1, Ptcd2, Ptma, Ptpa, Ptrh1, Ptrhd1, Qrsl1, Rab30, Rab7, Rabl3, Racgap1, Ramacl, Ranbp17, Rbm12, Rbm4, Rcan1, Rcc1l, Snurf, Rpap1, Rpf1, Rpf2, Rpl13a, Rpl3, Rpl34-ps1, Rpl4,
Rpp30, Rprd2, Rps11, Rps27, Rps27rt, Rps6kb2, Rptor, Rpusd4, Rrm1, Rrp15, Rtn4ip1, Rxrb, Sars2, Sbk2, Scgn, Scyl3, Sdf4, Sec23b, Sec23ip, Sf3b2, Sf3b3, Sfi1, Sfswap, Sh3bp5l, Shld1,
Shoc2, Sin3a, Sirt2, Six6, Skap2, Slc12a9, Slc17a5, Slc25a26, Slc25a44, Slc36a3, Slc39a7, Slc39a9, Slc68a1, Slirp, Slmap, Slx4ip, Smcr8, Smim11, Smim30, Smyd5, Snap25, Snord42b, Snrnp35, Snw1, Snx11,
Sp1, Sp140, Spag7, Spef1, Sphk2, Spink10, Spns1, Spryd4, Srek1ip1, Sumf1, Supt5, Szrd1, Tab1, Taf5, Taf6, Tbc1d14, Tbc1d17, Tcp1, Thap1, Thap3, Timm21, Timm44, Tm9sf4, Tmed10, Tmed9,
Tmem101, Tmem131, Tmem138, Tmem181a, Tmem181b-ps, Tmem181c-ps, Tmem87b, Tmem94, Tnfaip8, Tnrc6b, Tomm40l, Top3a, Tor1a, Tpgs1, Tph1, Trappc2b, Trip12, Trir, Trp53, Trpv1, Tsc1, Tspyl5, Tssk6, Ttc16, Ttc27,
Ttll11, Txndc15, Txnl4b, Tyw2, Tyw3, U2af2, Ube3b, Uba52, Ufc1, Ufd1, Uqcrb, Uqcrc1, Uqcrh, Urm1, Use1, Usf1, Usp31, Utp20, Vma22, Vps11, Vps16, Vps33a, Vps35l, Vps50, Wbp1l,
Wdr18, Wdr46, Wdr48, Wdr75, Wrap53, Yars2, Ywhaz, Zbed5-ps, Zbed6, Zbtb17, Zbtb40, Zc3h11a, Zc3hc1, Zcchc4, Zcwpw1, Zfp143, Zfp182, Zfp207, Zfp260, Zfp280b, Zfp37, Zfp42, Zfp472, Zfp518a, Zfp524,
Zfp532, Zfp563, Zfp617, Zfp64, Zfp689, Zfp715, Zfp740, Zfp763, Zfp764l1, Zfp882, Zfp952, Zfyve26, Znhit3, Zzef1
